# endothelial tube morphogenesis

Organism: Homo sapiens
Source: Gene Ontology annotations
Aspect: biological process
Evidence codes: IDA direct assay; IMP mutant phenotype; TAS traceable author statement

The process in which the anatomical structures of a tube are generated and organized from an endothelium. Endothelium refers to the layer of cells lining blood vessels, lymphatics, the heart, and serous cavities, and is derived from bone marrow or mesoderm. Corneal endothelium is a special case, derived from neural crest cells.

Genes annotated directly (8):
- ACVRL1 (activin A receptor like type 1): involved in, IMP PMID:19592636
- BSG (basigin (Ok blood group)): involved in, IDA PMID:19837976
- CCM2 (CCM2 scaffold protein): acts upstream of or within, IMP PMID:19151727
- CSNK2B (casein kinase 2 beta): involved in, IMP PMID:19592636
- CTNNB1 (catenin beta 1): involved in, IMP PMID:20123964
- MIR21 (microRNA 21): involved in, IMP PMID:21347332
- PRKD2 (protein kinase D2): involved in, TAS PMID:21488147
- RHOB (ras homolog family member B): involved in, IMP PMID:21347332

Further genes annotated to more specific terms (6):
DLL4, EHF, RBPJ, RHOA, SPRY1, STARD13

Identifier: GO:0061154
Parent terms: is a morphogenesis of an endothelium; is a epithelial tube morphogenesis
Child terms with annotated genes: blood vessel lumenization (2); endothelial tube lumen extension (2); endothelial tube formation (2)
